# ZNF37A (zinc finger protein 37A)

Organism: Homo sapiens
Source: ChEA3, GTEx co-expression library
Content: the 300 genes whose expression follows the factor's most closely across GTEx samples

Co-expressed genes (300):
SPIN3, TNRC6A, ZNF37BP, ZNF605, ZNF112, ZNF785, DFFB, MIR4453HG, RPAP2, TRIM52, ZNF175, ZNF585B, ZNF594, ZNF493, BIVM, ZNF510, ZNF337, ZNF780B, ZNF334, ZNF248, MON2, C2CD5, ZFP37, ANKS6, USP45,
SARM1, ZNF33B, LINC02449, DROSHA, TAS2R14, HID1, ZNF302, ZNF182, ZSCAN26, FNDC3A, CROCCP3, QSOX2, ZDBF2, ZNF320, SUPT7L, ZNF549, ZFAND1, ATM, PNISR, ZBED8, UFM1, ZNF528, LUC7L3, NSD3, ZNF140,
ING5, ZSCAN30, IFT20, ZBTB41, KMT2A, CTBP1, HNRNPA1L2, ZNF566, ZNF32-AS1, CUL7, SLC2A11, ZNF347, PCDHA2, POGZ, ZNF286B, TIA1, TUBGCP6, UGDH-AS1, ZNF781, KRIT1, RBAK, RNF144A, ZNF30, GVQW3, PGBD1,
ZNF660, NRG4, TMEM120B, ZNF491, ZNF286A, ZNF721, ZRANB2, GPR180, TMEM51-AS1, MAN1A2, PRPF38B, ZNF221, PAXIP1-AS2, ODR4, RBM4B, ZNF23, PRPF39, ATN1, SKIC3, ZNF283, ZNF454, IPO9, TAS2R4, GRM6, ZNF354C,
ZNF620, TTC3, ZDHHC3, DTX3, FKTN, GPALPP1, ZNF702P, RIC3, AGO3, ZNF540, HECTD4, ZNF497, STAM-DT, ZNF253, SLC33A1, ZNF132, UBA5, SNRNP70, MRNIP, SLC25A27, PLPP5, CCNL2, ZNF382, RNF212, MCM3AP-AS1,
PWWP2A, ABCC10, HLCS, ARMCX3, ZNF547, MAP3K12, MATCAP1, ARFGEF3, ZFP14, ZNF782, MKRN7P, RTL5, ZNF470, RBM26, SMARCAD1, GPR148, ZFP82, OSGEP, CEP290, ABCC8, QTRT1, ZNF551, RGS17, BAZ1B, MFSD8,
ZNF655, TMEM163, GOLGA3, ZNF181, CPLANE1, TRMT10B, PIKFYVE, ZKSCAN7, TBCK, MBTPS1, EML5, SYNE4, MTERF2, ZNF157, CCNT2, MED23, ICE1, PURB, GNB3, KCTD6, CRYGS, CADPS2, CPSF6, ZSCAN23, RBFOX2,
CAPRIN2, PDIA2, UBAC2, WDR6, PLXNA3, ZNF33A, HMCES, RUSF1, XKR7, UBTD1, LRRC74BNL, TPCN1, ZNF260, PGM3, RGS11, ZNF285, ZNF740, TRMT11, LINC01772, ZC3H7B, SRSF1, LINC00667, USP22, PCDHA8, TTC17,
GOLGA8B, ZNF225, PUS7L, CHN2, ZNF154, AHI1, U2SURP, TMC2, PCDHA11, ZNF638, MTERF4, GPRASP1, GOSR1, TBC1D30, ARMCX4, ZNF862, ZNF418, FAM133B, ARMCX2, MSANTD2, ANKS3, PCDHA7, TBC1D24, PHC1, MTCL1,
ALG2, ACVR2B, ZNF461, ATG12, STARD4-AS1, AGK, MTCL2, SLC35B4, FAM218A, ZNF195, GOLGA8A, STX16, UTP14C, PKD1, PCDHA6, PCDHA10, MAMDC4, KRABD5, ZNF133, ZNF626, LINC02693, TUBGCP4, COG6, ZNF74, EIF4A2,
TMEM263, ZNF793, NSFL1C, ZNF737, BRSK2, ZNF816, FKBP14, ALS2, GOLT1B, FAM24B, RAD51-AS1, P3H3, ZNF621, ZNF251, RBM45, ZFP30, VSX1, PRRC2B, MPHOSPH8, EPM2AIP1, MYT1, RUFY2, RWDD2A, RTEL1, ZNF790-AS1,
ZNF235, RFXAP, ZNF83, CREBZF, SEC63, NBEA, SLC10A5, TUBE1, EDEM3, TRMT9B, ZNF404, ZNF441, CLHC1, ICE2, ZSCAN12, ZNF439, CELSR3, RBFADN, ZNF568, DGKE, ANKRD49, TTC28-AS1, NAA16, USP48, DCAF17
